Gene list: regulation of MAPK cascade (GO:0043408)
Species: Danio rerio
Database: FishEnrichr library GO Biological Process 2018
Set type: genes annotated to a Gene Ontology biological process

Genes (51):
bmp3, mertka, bmp4, epha3, gdf6b, gdf10a, sack1d, inhbaa, inhbab, cnn2, kita, bmp10, si:ch211-171h4, epha7, fgfr2, bmp15, epha4l, kitb, gdf10b, ntrk3a, fgfr3, pak6b, tgfb2, spaw, ryk,
bmp8a, mst1rb, ek1, ndr2, tek, epha6, kdr, admp, fgfr4, bmp5, lft2, ntrk3b, bmp6, bmp2a, tgfb3, gdf6a, epha8, ntrk2b, bmp2b, epha4a, ntrk2a, bmp16, lft1, kdrl, epha4b,
ndr1
